# blood coagulation, fibrin clot formation

Organism: Homo sapiens
Source: Harmonizome dataset GO Biological Process Annotations 2025
Set type: biological process
Association: gene-biological process associations from curated gene annotations
Measurement: association by literature curation

Genes (15):
APOH, F12, F13A1, F13B, F8, FBLN1, FGA, FGB, FGG, FLNA, GP1BA, GP1BB, GP5, GP9, THBD

Link: http://amigo.geneontology.org/amigo/term/GO:0072378
